Organism: Homo sapiens
Source: GeneSigDB
Tissue: Leukemia
Study organism: Human
Platform: affy_HG-U95Av2
Source paper: PMID 16160012, Table11

Genes (70):
- ACOT8 (acyl-CoA thioesterase 8)
- ACVR2A (activin A receptor type 2A)
- AD000671.1
- ADGRG1 (adhesion G protein-coupled receptor G1)
- AGPS (alkylglycerone phosphate synthase)
- AIP (AHR interacting HSP90 co-chaperone)
- ANXA11 (annexin A11)
- AP3D1 (adaptor related protein complex 3 subunit delta 1)
- ATM (ATM serine/threonine kinase)
- BAIAP2 (BAR/IMD domain containing adaptor protein 2)
- BBC3 (BCL2 binding component 3)
- BRF1 (BRF1 general transcription factor IIIB subunit)
- CASP10 (caspase 10)
- CASP8 (caspase 8)
- CCN2 (cellular communication network factor 2)
- CD200 (CD200 molecule)
- CDK9 (cyclin dependent kinase 9)
- CKMT2 (creatine kinase, mitochondrial 2)
- CNOT8 (CCR4-NOT transcription complex subunit 8)
- CNOT9 (CCR4-NOT transcription complex subunit 9)
- COA1 (cytochrome c oxidase assembly factor 1)
- CRADD (CARD and death domain containing adaptor protein)
- CTNND1 (catenin delta 1)
- CTSW (cathepsin W)
- DGKA (diacylglycerol kinase alpha)
- E2F4 (E2F transcription factor 4)
- EPM2AIP1 (EPM2A interacting protein 1)
- FGR (FGR proto-oncogene, Src family tyrosine kinase)
- GAB1 (GRB2 associated binding protein 1)
- GRIN1 (glutamate ionotropic receptor NMDA type subunit 1)
- HMGXB3 (HMG-box containing 3)
- HPN (hepsin)
- HPS1 (HPS1 biogenesis of lysosomal organelles complex 3 subunit 1)
- IFT20 (intraflagellar transport 20)
- IL27RA (interleukin 27 receptor subunit alpha)
- IL32 (interleukin 32)
- ITFG2 (integrin alpha FG-GAP repeat containing 2)
- ITGA5 (integrin subunit alpha 5)
- JCHAIN (joining chain of multimeric IgA and IgM)
- KLRB1 (killer cell lectin like receptor B1)
- LAT (linker for activation of T cells)
- LCK (LCK proto-oncogene, Src family tyrosine kinase)
- LRRC15 (leucine rich repeat containing 15)
- MYBL1 (MYB proto-oncogene like 1)
- N4BP2L2 (NEDD4 binding protein 2 like 2)
- OR5I1 (olfactory receptor family 5 subfamily I member 1)
- PBX3 (PBX homeobox 3)
- PCSK7 (proprotein convertase subtilisin/kexin type 7)
- PDE9A (phosphodiesterase 9A)
- PHC2 (polyhomeotic homolog 2)
- PI4KAP2 (phosphatidylinositol 4-kinase alpha pseudogene 2)
- PTPN18 (protein tyrosine phosphatase non-receptor type 18)
- RETREG3 (reticulophagy regulator family member 3)
- RRAD (RRAD, Ras related glycolysis inhibitor and calcium channel regulator)
- SEMA6A (semaphorin 6A)
- SF3B3 (splicing factor 3b subunit 3)
- SFI1 (SFI1 centrin binding protein)
- SLC2A1 (solute carrier family 2 member 1)
- SOCS1 (suppressor of cytokine signaling 1)
- SPINK1 (serine peptidase inhibitor Kazal type 1)
- STK39 (serine/threonine kinase 39)
- TCF20 (transcription factor 20)
- TNFRSF1B (TNF receptor superfamily member 1B)
- TP53BP1 (tumor protein p53 binding protein 1)
- TRBC2 (T cell receptor beta constant 2)
- TRIP6 (thyroid hormone receptor interactor 6)
- TTN (titin)
- VCAN (versican)
- XPC (XPC complex subunit, DNA damage recognition and repair factor)
- ZAP70 (zeta chain of T cell receptor associated protein kinase 70)

Signature: Leukemia_Chiaretti06_75genes
Table 1. ALL: differentially expressed genes between high versus low ZAP70 cases with no known molecular aberrations Genes are rank ordered according to nominal P values. All genes have high expression  with the exception of AIP. GO indicates gene ontology; NA  not recorded
